Gene set: H3K36me3 H1 BMP4 Derived Mesendoderm Cultured Cells
Species: Homo sapiens
Database: Enrichr library Epigenomics Roadmap HM ChIP-seq
Set type: genes marked by a histone modification in a cell type, from ChIP-seq
Resource: http://www.roadmapepigenomics.org/

Genes (157):
SDHD, PDGFRB, GDAP1L1, MIR299, IMPDH2, IL17RB, DDX24, RPS2, PRSS1, MIR25, ARTN, IFI27L2, CEBPZ, TUBGCP2, DHRS2, UBE2Q2, LRRC3C, NEURL1B, ZNF117, HMOX1, METTL6, RAB3B, ZNF726, SNORA62, IFI27L1,
DAZAP2, GATC, THYN1, SP6, SULT1C2, DDX54, ADRA1B, RP1L1, BUD31, ACRV1, LRRTM2, OR5P3, CD300E, NFYC, MTMR11, ZNF728, SUPT16H, MIR1231, GPR183, SERPING1, STK36, MIF, RNF26, PDAP1, SLC26A2,
PRSS3, PGAP3, TMEM14A, GTF2A2, B4GALT2, ATP2A2, FHDC1, GJC3, RCE1, ALKBH6, MMAB, ANKRD16, TADA3, MIR30C1, ZNF732, TSPAN3, ANKFY1, OVCA2, TRIAP1, CD74, ERBB2, MIR411, HECTD3, PRSS2, APOBEC2,
KRT8, ZNF708, MCC, STX18, APBB3, TRMT11, DEPDC5, MVK, KRTCAP3, ACAD8, DST, ACAD9, GLYCAM1, CHEK1, EDC3, CLEC16A, RBM42, MVP, ZBTB39, CGRRF1, UROD, IFI27, POLR2I, AATF, CNPY2,
IL12B, CIB1, ENDOU, GP2, CD5L, AGER, SNHG9, ZMAT2, RNF32, EAF1, CGNL1, HGD, MIR196A1, MIRLET7D, BUB1B, CACNG5, VPS25, NHEJ1, MIR3064, ZNF90, MANBAL, GCNT3, TIMM8B, RPH3A, PRIM2,
RAB5B, USP21, PMP22, ZNF716, PIGR, SCUBE2, POLD1, UBAP2L, ZNF513, ZNF595, HDHD2, CTXN3, TSSK4, ZNF718, TNFAIP8, SH3PXD2B, NCKIPSD, PNMA1, ANKFN1, GLTP, PARVB, NFKBIA, MIR106B, MOV10, ALG8,
PRSS3P2, ZNF490, SLC4A5, MIR93, CMA1, ARPC4, NXT1
